Compound: CDK inhibitor 4.35
Species: Homo sapiens
Database: Probes & Drugs

Targets (16):
- CCNA2 (cyclin A2): biochemical pActivity 8.22
- CDK5 (cyclin dependent kinase 5): inhibitor; biochemical pActivity 7.82
- CDK7 (cyclin dependent kinase 7): cellular pActivity 6.91
- CSNK1D (casein kinase 1 delta): inhibitor; biochemical pActivity 7.35
- CCNE1 (cyclin E1): cellular pActivity 8.7
- CDK2 (cyclin dependent kinase 2): inhibitor; biochemical pActivity 8.46
- CDK4 (cyclin dependent kinase 4): inhibitor; biochemical pActivity 6.22
- CCNB1 (cyclin B1): cellular pActivity 7.05
- CCNT1 (cyclin T1): cellular pActivity 7.6
- CDK5R1 (cyclin dependent kinase 5 regulatory subunit 1): cellular pActivity 7.82
- CDK1 (cyclin dependent kinase 1): inhibitor; biochemical pActivity 7.05
- CHEK2 (checkpoint kinase 2): inhibitor; biochemical pActivity 6.28
- CCND1 (cyclin D1): cellular pActivity 6.22
- MNAT1 (MNAT1 component of CDK activating kinase): cellular pActivity 6.91
- CDK9 (cyclin dependent kinase 9): inhibitor; biochemical pActivity 7.6
- CCNH (cyclin H): cellular pActivity 6.91
